# combined oxidative phosphorylation deficiency 55

Organism: Mus musculus
Source: Alliance of Genome Resources disease annotations
Evidence codes: IEA electronic annotation

A combined oxidative phosphorylation deficiency that has material basis in homozygous, compound heterozygous, or heterozygous mutation in the POLRMT gene on chromosome 19p13.

Associated genes (1):
- Polrmt (polymerase (RNA) mitochondrial (DNA directed)): implicated via orthology, IEA based on POLRMT (Hsa)

Identifier: DOID:0070428
Synonyms: COXPD55; POLRMT-RELATED CONDITION
Parent terms: is a autosomal genetic disease; is a combined oxidative phosphorylation deficiency
